# Hyperpigmentation

Organism: Rattus norvegicus
Source: Rat Genome Database disease ontology annotations
Evidence codes: ISO sequence orthology

Excessive pigmentation of the skin, usually as a result of increased epidermal or dermal melanin pigmentation, hypermelanosis. Hyperpigmentation can be localized or generalized. The condition may arise from exposure to light, chemicals or other substances, or from a primary metabolic imbalance.

Genes annotated directly (4):
- Ahr (aryl hydrocarbon receptor): ISO from CTD PMID:28029781
- Col7a1 (collagen type VII alpha 1 chain): ISO from ClinVar PMID:12787275
- Rpl27a (ribosomal protein L27A): ISO from CTD PMID:21674502
- Slc29a3 (solute carrier family 29 member 3): ISO from CTD PMID:19336477

Further genes annotated to more specific terms (43):
Mkks, Ambn, Wdr19, Kitlg, Pofut1, Arid1b, Wrn, Cav1, Hgf, Fat4, Nras, Gata4, Slc2a3, Itpr1, Pdx1, Gnb1, Stk11, Aldh2, Epha2, Fgfr2, Map2k2, Ptpn11, Lmna, Krt5, Gnas,
Ddx3x, Defa5, Insr, Hnf4a, Tbc1d4, Adam10, Trip12, Dscam, Prmt7, Fgfr3, Raf1, Krt14, Pten, Deaf1, Poglut1, Trio, Alms1, Braf

Identifier: DOID:9003984
Synonyms: Hypermelanoses; Hypermelanosis
Parent terms: is a pigmentation disease
Child terms with annotated genes: Dowling-Degos disease (4); dermatopathia pigmentosa reticularis (1); familial progressive hyperpigmentation with or without hypopigmentation (1); Melanosis (39)
